# cellular response to sucrose stimulus

Organism: Macaca mulatta
Source: Gene Ontology annotations
Aspect: biological process
Evidence codes: IEA electronic annotation

Any process that results in a change in state or activity of a cell (in terms of movement, secretion, enzyme production, gene expression, etc.) as a result of a sucrose stimulus.

Genes annotated directly (1):
- CALCRL (calcitonin receptor like receptor): involved in, IEA

Identifier: GO:0071329
Parent terms: is a response to sucrose; is a cellular response to disaccharide stimulus
